Organism: Homo sapiens
Source: miEAA, miRPathDB GO Biological process mature

microRNAs (3):
- hsa-miR-30c-5p
- hsa-miR-125a-5p
- hsa-miR-9-5p

microRNA set: angiogenesis involved in wound healing
